decreased susceptibility to Coronaviridae infection
Mus musculus, Mouse Genome Informatics, Mammalian Phenotype annotations of single-gene genotypes

decrease in the likelihood that an organism will develop ill effects from infection with a Coronaviridae virus or from components of or toxins produced by a Coronaviridae virus

Identifier: MP:0020950
Synonyms: resistance to Coronaviridae viral infection
Parent terms: is a decreased susceptibility to Riboviria infection; is a abnormal susceptibility to Coronaviridae infection
Child terms with annotated genes: decreased susceptibility to Coronaviridae infection induced morbidity/mortality (5)

Genes whose perturbation gives this phenotype (13):
- Trim55 (tripartite motif-containing 55): Trim55<tm1Slbt>/Trim55<tm1Slbt> PMID:26452100
- Tmprss2 (transmembrane protease, serine 2): Tmprss2<tm1(KOMP)Vlcg>/Tmprss2<tm1(KOMP)Vlcg> PMID:30626688
- Pla2g2d (phospholipase A2, group IID): Pla2g2d<tm1.1Mhg>/Pla2g2d<tm1.1Mhg> PMID:26392224
- C4b (complement C4B): C4b<tm1Crr>/C4b<tm1Crr> PMID:30301856
- Ceacam1 (CEA cell adhesion molecule 1): Ceacam1<tm2Bcn>/Ceacam1<tm2Bcn> PMID:15331748; Ceacam1<Hv2-r>/Ceacam1<Hv2-r> PMID:8380065; Ceacam1<tm1.1Fta>/Ceacam1<tm1.1Fta> PMID:20410265
- Fgl2 (fibrinogen-like protein 2): Fgl2<tm1Pam>/Fgl2<tm1Pam> PMID:12840059; Fgl2<tm1Pam>/Fgl2<+> PMID:12840059
- Kctd9 (potassium channel tetramerisation domain containing 9): Kctd9<em1Beij>/Kctd9<em1Beij> PMID:31024568
- Ifnar1 (interferon (alpha and beta) receptor 1): Ifnar1<tm1Agt>/Ifnar1<tm1Agt> PMID:26867177
- Tmem41b (transmembrane protein 41B): Tmem41b<em1Cya>/Tmem41b<+> PMID:34871328
- Usp18 (ubiquitin specific peptidase 18): Usp18<tm1Dez>/Usp18<tm1Dez> PMID:24648452
- Cfb (complement factor B): Cfb<tm1Hrc>/Cfb<tm1Hrc> PMID:30301856
- Ace2 (angiotensin converting enzyme 2): Ace2<tm1Pngr>/Y PMID:16007097; Ace2<tm1Pngr>/Ace2<tm1Pngr> PMID:16007097
- C3 (complement component 3): C3<tm1Crr>/C3<tm1Crr> PMID:30301856

Further genes annotated to more specific terms (1):
- Dpp4 (dipeptidylpeptidase 4)
